# negative regulation of intracellular signal transduction

Organism: Xenopus tropicalis
Source: Gene Ontology annotations
Aspect: biological process
Evidence codes: IEA electronic annotation

Any process that stops, prevents or reduces the frequency, rate or extent of intracellular signal transduction.

Genes annotated directly: acts upstream of or within, IEA (4):
spred1, spred2, spred3, wfs1

Further genes annotated to more specific terms (155):
abhd8 aida akt1s1 arhgap17 arhgap22 arhgap24 arhgap25 arhgap29 arhgap44 arhgap45 atm atxn3 bank1 bcl2l12 bcl3 castor1 castor2 ccdc125 chp1 cnot1 cptp cul3 ddias ddit4 deptor
deptorl dhx58 dlg5 dusp1 dusp10 dusp10.2 dusp13b dusp13b.3 dusp16 dusp26 dusp29 dusp3 dusp4 dusp5 dusp6 dusp7 dusp8 dusp9 erbin flcn gmip gpatch3 gramd4 gsk3a gsk3b
hapstr1 herpud1 hyou1 inpp5k insig1 insig2 kank2 kctd10 kics2 klhl31 limd1 LOC100485206 LOC100492691 LOC101733051 LOC779549 lztr1 minar1 mkrn2 nck1 nck2 nfkbia nfkbie nfkbil1 nkiras1 nkiras2
nlrc3 nlrx1 nme5 nprl2 nprl3 otud7b paip2b pde10a pde1a pde1b pde1c pde2a pde3a pde3b pde4a pde4b pde4c pde4d pde5a pde6a pde6b pde6c pde7a pde7b pde8a
pde8b pde9a pde9al pebp1 pebp1.2 plekha1 pp2d1 ppef2 prex1 prex2 ptpn1 ptpn2 rasa2 rasa3 rasa4 rasal1 rasip1 rnf152 sec14l5 sesn1 sesn2 sesn3 sh3bp1 sh3bp4 sike1
slmap smpdl3a spry1 spry2 spry3 spry4 spsb3 src stambp strip1 strip2 strn3 styxl2 syngap1 syvn1 taf3 tank tbc1d7 tbk1l tcf21 tmem127 tnfaip1 tnip1 triap1 tsc1
tsc2 uri1 usp10 wdr91 wtip

Identifier: GO:1902532
Synonyms: down regulation of intracellular signal transduction; down regulation of intracellular signaling chain; down-regulation of intracellular signal transduction; down-regulation of intracellular signaling chain; downregulation of intracellular signal transduction; downregulation of intracellular signaling chain
Parent terms: is a negative regulation of signal transduction; is a regulation of intracellular signal transduction
Regulates: negatively regulates intracellular signal transduction
Child terms with annotated genes: negative regulation of TOR signaling (28); negative regulation of intracellular steroid hormone receptor signaling pathway (4); negative regulation of hippo signaling (7); negative regulation of cytoplasmic pattern recognition receptor signaling pathway (10); negative regulation of canonical NF-kappaB signal transduction (13); negative regulation of MAPK cascade (32); negative regulation of retinoic acid receptor signaling pathway (1); negative regulation of calcium-mediated signaling (1); negative regulation of small GTPase mediated signal transduction (26); negative regulation of phosphatidylinositol 3-kinase/protein kinase B signal transduction (5); negative regulation of vitamin D receptor signaling pathway (1); negative regulation of cAMP/PKA signal transduction (21); negative regulation of endoplasmic reticulum unfolded protein response (4); negative regulation of non-canonical NF-kappaB signal transduction (1); negative regulation of signal transduction by p53 class mediator (4); negative regulation of SREBP signaling pathway (2); negative regulation of intrinsic apoptotic signaling pathway (10)
